Transcription factor: PROX1 (prospero homeobox 1)
Species: Homo sapiens
Database: ChEA3, ARCHS4 co-expression library
Content: the 300 genes whose expression follows the factor's most closely across public RNA-seq samples

Co-expressed genes (300):
ZEB2, LIMCH1, PCDHA7, DAB1, PAK5, A1CF, RPL31P57, FAM171B, APOH, ACTL6B, ITIH2, SHANK2, REEP1, PAH, C5, PLG, SERPIND1, ZNF280B, ALB, ITIH3, PIK3CA, SERPINA10, F2, SERPINF2, MAF,
CPB2, SLC2A2, G6PC1, ITIH1, MAT1A, ANGPTL3, ADH6, C8A, PROC, ASGR1, F11, C8B, TF, F9, MBL2, CFI, ARSF, CYP2C9, KNG1, C6, ITIH4, FGF12, EHHADH, EEA1, ADH4,
LONRF3, F13B, AFM, SERPINA11, FGA, FMO5, SERPINA1, ASGR2, HRG, NYAP2, C9, APOB, ANO5, ORM2, SLC38A4, MRPL42, AGXT, SLC38A3, ACSM2A, PON1, SLCO1B1, CPN2, HAO1, FGL1, HNF4A,
HPX, BAAT, RAB39B, CFHR3, CFHR2, ETV5, CYP2C8, ABCB11, CFHR1, F5, SERPINC1, AOX1, CYP2E1, A1BG, ACSM2B, FTCD, IRF2BP2, SLC17A2, GC, ARG1, HSD17B6, SLC22A10, TDO2, VTN, CP,
BHMT2, SULT2A1, ABCD4, AKR1C4, TMEM245, F7, C4BPA, NAPG, APCS, ARID1B, GYS2, DPYS, AGT, MTND4P20, ADH1A, AMBP, INHBC, ABCG8, AHSG, ZBTB26, GJB1, SERPINA5, APOC4-APOC2, CYP8B1, C2,
PLGLB2, HPN, SERPINA4, CYP4A22, ACADSB, PCDHA5, CYP2B6, ANG, FMO3, FETUB, PON3, PIPOX, CFHR4, FGG, HABP2, ABCC6, CYP4A11, SLC22A7, MST1, HYAL1, MLXIPL, BHMT, TAT, RBP4, C3P1,
RGN, APOF, PRKAR1A, MASP2, AZGP1P1, ABCG5, AZGP1P2, TTPA, SLC25A47, HGFAC, TMTC4, GCKR, SERPINA7, C3, DMGDH, F12, HGD, MST1P2, KLKB1, SYNPR, C4A, HLF, NADK2, HP, SLC13A5,
TMPRSS6, CYP2A6, PCMTD2, LECT2, ALDH6A1, TFR2, HSD17B13, SEMA4G, MAGI1, ABAT, NELL1, ALDH8A1, RDH16, KCNT2, PCK1, UPB1, CFHR5, PPIEL, CPN1, RNF128, FGB, PGBD1, CYP3A5, GLYAT, KLB,
ORM1, HAO2, ACSM5, CFH, SAA4, ABCB4, PGLYRP2, PTBP3, APOA5, TCF4, SLC22A1, GLYATL1, UROC1, SLC33A1, ACOT12, OGA, CYP4F2, WDR17, NR1H4, LIPC, COL27A1, PRODH2, RPL31P63, FGF14, PROZ,
PPARGC1A, APOC1, CYP2D6, CSNK1A1, EFCAB7, OTC, ADH1C, PDS5B, SMLR1, CYP2C19, HPD, EPHX2, SLC7A2, C8G, SLC27A5, GDF2, CPE, OXSM, APOM, TMEM176A, CYP1A2, SMARCE1P4, F10, SARDH, CFB,
LANCL1, CYP2C18, SLC30A10, HYDIN2, CHDH, FGFR4, ENTPD5, SCG2, DNAJC22, DIO1, LPGAT1, SORBS2, PLCXD3, AGTR1, ABCA5, PCDH8, VIP, PHACTR3, DPY19L4, ACSS3, SRD5A2, CPEB4, MIA3, ACAT1, SLC10A1,
MAN1A1, SCG3, GPC3, DCUN1D4, OR10J6P, HSD11B1, LBP, MTARC2, MAP3K13, HPR, ARHGAP5, AADAC, GCGR, NOL4, SYT17, INHBE, PEG3, HMGCS2, TMEM176B, EIF2B4, HNMT, NPC1L1, SLC39A14, MAGI2, SCG5
